Neuronal acetylcholine receptor alpha-2/alpha-3 (CHRNA2/A3)
Therapeutic Target Database, discontinued target

Gene: CHRNA2-CHRNA3
Synonyms: CHRNA; nAChR
Class: Neurotransmitter receptor
Function: After binding acetylcholine, the AChR responds by an extensive change in conformation that affects all subunits and leads to opening of an ion-conducting channel across the plasma membrane.

Drugs by highest clinical status
Discontinued in Phase 2: AZD-9684 (antagonist)
Investigative: SIB-1533A (agonist); 18-Methoxycoronaridine (antagonist); Ibogaine (antagonist)
